Transcription factor: IKZF2 (IKAROS family zinc finger 2)
Species: Homo sapiens
Database: ChEA3 tissue library, colon
Content: genes co-expressed with the factor in samples of this tissue

Co-expressed genes (300):
GPR174, USP15, ITK, TOGARAM1, THEMIS, TXK, HECA, BCL11B, LYST, TESPA1, CLEC2D, MAP3K2, CNOT6L, VCPIP1, RBL2, BTBD6P1, PYHIN1, DCP2, RC3H1, CAMK4, LNPEP, RASGRP1, BRWD3, CNTRL, SCAF11,
ATF7IP, KLF12, GIMAP3P, RICTOR, CD244, TRAT1, ABCD2, C16orf54, IPCEF1, RPL7AP60, TMEM154, XRN1, HEATR5B, SPG11, RALGPS2, HYCC2, RIPOR2, RP11-673D15.9, TNFAIP8, DOCK11, PRKCB, MAP3K1, ANKRD12, BCL11A, MEGF9,
DOCK8, AC005752.10, RESF1, FYB1, SSH2, KCTD18, RP11-448G4.2, STK17B, GPR171, CHD9, TMEM156, NCOA2, EVI5, RP11-234N17.1, GVINP1, RABGAP1L, CREB1, GPR18, AC013399.3, SATB1, PDE7A, CCR9, EPB41, TUT7, DNAJB14,
KLRK1, ZNF652, MBP, SMCHD1, RP11-705C15.2, EPS15, RP11-312B8.2, PLCL2, RP11-530I17.2, OR7A17, RPL21P136, DMXL1, BAZ2B, SECISBP2L, CTD-3214H19.16, DENND1B, AC073410.1, TBL1XR1, CD40LG, ERBIN, AC013429.5, CEP162, ZBTB18, TNRC6B, RPL12P29,
ZNF33A, AGO4, KLRG1, DOCK2, EVI2A, ZNF776, UBR2, PTPN22, FBXW7, CD3G, VPS13C, ARHGAP15, NLRC3, CCR6, GOLGA5P1, RSBN1, BCL2, INSL3, BOD1L1, ACAP2, PTPRC, NLRP12, CR1L, ACTG1P17, TREML1,
LCK, IKZF1, SLAMF6, BLTP1, CCDC186, RP11-115L11.1, RNF213, APAF1, USF3, PSTPIP1, CERKL, RP11-327P2.7, IKZF3, GCC2, CEP85L, RP3-323K23.3, CELF2, STK4, INO80D, RP11-23J18.1, RP4-633I8.3, BTLA, ITSN2, UBXN2B, LEF1,
ITGA4, FAM117B, ZNF813, EZH1, TCP11L2, PCNPP5, TLR5, ATP5F1AP8, ARMH1, MORF4, APOL6, PGGT1B, RP11-283C24.2, PIK3CG, S1PR4, CCDC172, ASPRV1, RPS10P18, PLEKHA2, RCAN3, SLC15A2, SESN3, TLK1, PARP8, TCF7,
CEP350, KAT2B, RASA2, CD6, RPL21P23, EEA1, CEPT1, SP4, NPM1P4, TXNIP, CYLD, MX2, TRBV7-9, RPL17P26, TRAV41, ALPK1, C11orf21, RPS3AP50, IGBP1P1, RPL23P11, PIKFYVE, CTD-2186M15.1, LMBRD2, TRBV4-1, TRAV21,
TRGV10, RPSAP51, UQCRHP2, PATL2, ZNF529, ZNF879, ENAM, BIN2, TRIM34, KMT2C, LRRK2, R3HDM2P2, SETX, SHOC2, NIPBL, ZNF681, RP11-1042B17.1, CORO1A, PIK3CD, TRAF3IP3, RCSD1, ZNF737, TTC24, ZNF350, RP11-120J4.1,
TRAV12-1, CDC42SE1, SNX27, SNRPEP3, ZBTB44, CD96, ZBTB34, AC006355.3, AKNA, ARFGEF1, KLHL14, RPS3AP22, RP11-43P5.1, TRBC1, PTPN4, BBIP1, CDC42SE2, RP11-702F3.2, RAB37, ZNF615, TRAV14DV4, DENND4A, HERC1, RP11-316M21.9, FCMR,
VAV1, SLA2, SIGLEC20P, RP11-799D4.1, TRAC, PAN3, PARP4P1, ZNF253, GRAP2, ZNF800, ZNF14, RPL10AP3, RP3-403A15.1, TRDC, FAM78A, TRBV6-6, TRGC2, SDAD1P2, TUBB1, UBN2, HVCN1, PIP5K1P1, RP11-350D17.3, RP1-161C16.1, HSD3BP2,
REN, KMT5B, SELL, RP11-793K1.1, RP11-241J12.3, ADH7, PIK3IP1, CCDC91, P2RY8, C2orf80, ZSCAN12, ZNF808, SPN, CCNDBP1, RPS17P14, RP11-467I20.3, RASGRP2, CRLF3, ARHGAP30, TBC1D10C, ZNF548, RPS20P25, GZMM, TRGC1, LCOR
